# PID_NOTCH_PATHWAY

Organism: Rattus norvegicus
Source: MSigDB C2, Enrichment Map gene sets
Note: members projected from human orthologs

Genes (50):
Adam10, Adam12, Aph1b, Cbl, Ccnd1, Cdkn1a, Cntn1, Cntn6, Ctbp1, Cul1, Dlk1, Dll1, Dll3, Dll4, Dner, Dnm1, Eno1, Eps15, Furin, Gata3, Hdac1, Il4, Itch, Jag1, Jag2,
Kdm1a, Lnx1, Maml1, Maml2, Mark2, Mfap2, Mfap5, Mib1, Myc, Ncor2, Ncstn, Neurl1, Notch1, Notch2, Notch3, Notch4, Psen1, Psenen, Ptcra, Rab11a, Rbbp8, Skp1, Skp2, Sspo, Yy1
